dioxygenase activity
Mus musculus, Gene Ontology annotations

Catalysis of the incorporation of both atoms of molecular oxygen (O2) into the substrate.

Identifier: GO:0051213
Parent terms: is a oxidoreductase activity
Child terms with annotated genes: oxidoreductase activity, acting on single donors with incorporation of molecular oxygen, incorporation of two atoms of oxygen (26); 2-oxoglutarate-dependent dioxygenase activity (66); oxidoreductase activity, acting on paired donors, with incorporation or reduction of molecular oxygen, NAD(P)H as one donor, and incorporation of two atoms of oxygen into one donor (2)
Aspect: molecular function
Evidence codes: IEA electronic annotation

Genes annotated directly (1):
- Alkbh3 (alkB homolog 3, alpha-ketoglutarate-dependent dioxygenase): enables, IEA

Further genes annotated to more specific terms (92):
- Adi1 (acireductone dioxygenase 1)
- Ado (2-aminoethanethiol dioxygenase)
- Alkbh1 (alkB homolog 1, histone H2A dioxygenase)
- Alkbh2 (alkB homolog 2, alpha-ketoglutarate-dependent dioxygenase)
- Alkbh4 (alkB homolog 4, lysine demethylase)
- Alkbh5 (alkB homolog 5, RNA demethylase)
- Alkbh6 (alkB homolog 6)
- Alkbh7 (alkB homolog 7)
- Alkbh8 (alkB homolog 8, tRNA methyltransferase)
- Alox12 (arachidonate 12-lipoxygenase)
- Alox12b (arachidonate 12-lipoxygenase, 12R type)
- Alox12e (arachidonate lipoxygenase, epidermal)
- Alox15 (arachidonate 15-lipoxygenase)
- Alox5 (arachidonate 5-lipoxygenase)
- Alox5ap (arachidonate 5-lipoxygenase activating protein)
- Alox8 (arachidonate 8-lipoxygenase)
- Aloxe3 (arachidonate lipoxygenase 3)
- Asph (aspartate-beta-hydroxylase)
- Bbox1 (gamma-butyrobetaine hydroxylase 1)
- Bco1 (beta-carotene oxygenase 1)
- Bco2 (beta-carotene oxygenase 2)
- Cdo1 (cysteine dioxygenase 1, cytosolic)
- Cygb (cytoglobin)
- Egln1 (egl-9 family hypoxia-inducible factor 1)
- Egln2 (egl-9 family hypoxia-inducible factor 2)
- Egln3 (egl-9 family hypoxia-inducible factor 3)
- Ethe1 (ethylmalonic encephalopathy 1)
- Fto (FTO alpha-ketoglutarate dependent dioxygenase)
- Haao (3-hydroxyanthranilate 3,4-dioxygenase)
- Hgd (homogentisate 1, 2-dioxygenase)
- Hif1an (hypoxia-inducible factor 1, alpha subunit inhibitor)
- Hpd (4-hydroxyphenylpyruvic acid dioxygenase)
- Hpdl (4-hydroxyphenylpyruvate dioxygenase-like)
- Hr (Hr, lysine demethylase and nuclear receptor corepressor)
- Hspbap1 (Hspb associated protein 1)
- Ido1 (indoleamine 2,3-dioxygenase 1)
- Ido2 (indoleamine 2,3-dioxygenase 2)
- Jmjd4 (jumonji domain containing 4)
- Jmjd6 (jumonji domain containing 6)
- Jmjd7 (jumonji domain containing 7)
- Kdm1a (lysine (K)-specific demethylase 1A)
- Kdm2a (lysine (K)-specific demethylase 2A)
- Kdm2b (lysine (K)-specific demethylase 2B)
- Kdm3a (lysine (K)-specific demethylase 3A)
- Kdm3b (KDM3B lysine (K)-specific demethylase 3B)
- Kdm4a (lysine (K)-specific demethylase 4A)
- Kdm4b (lysine (K)-specific demethylase 4B)
- Kdm4c (lysine (K)-specific demethylase 4C)
- Kdm4d (lysine (K)-specific demethylase 4D)
- Kdm5a (lysine demethylase 5A)
- Kdm5b (lysine demethylase 5B)
- Kdm5c (lysine demethylase 5C)
- Kdm5d (lysine demethylase 5D)
- Kdm6a (lysine (K)-specific demethylase 6A)
- Kdm6b (KDM1 lysine (K)-specific demethylase 6B)
- Kdm7a (lysine (K)-specific demethylase 7A)
- Kdm8 (lysine (K)-specific demethylase 8)
- Mettl3 (methyltransferase 3, N6-adenosine-methyltransferase complex catalytic subunit)
- Mettl4 (methyltransferase 4, N6-adenosine)
- Ogfod1 (2-oxoglutarate and iron-dependent oxygenase domain containing 1)
- P3h1 (prolyl 3-hydroxylase 1)
- P3h2 (prolyl 3-hydroxylase 2)
- P3h3 (prolyl 3-hydroxylase 3)
- P4ha1 (procollagen-proline, 2-oxoglutarate 4-dioxygenase (proline 4-hydroxylase), alpha 1 polypeptide)
- P4ha2 (procollagen-proline, 2-oxoglutarate 4-dioxygenase (proline 4-hydroxylase), alpha II polypeptide)
- P4ha3 (procollagen-proline, 2-oxoglutarate 4-dioxygenase (proline 4-hydroxylase), alpha polypeptide III)
- P4hb (prolyl 4-hydroxylase, beta polypeptide)
- P4htm (prolyl 4-hydroxylase, transmembrane (endoplasmic reticulum))
- Phf2 (PHD finger protein 2)
- Phf8 (PHD finger protein 8)
- Phyh (phytanoyl-CoA hydroxylase)
- Phyhd1 (phytanoyl-CoA dioxygenase domain containing 1)
- Pir (pirin)
- Plod1 (procollagen-lysine, 2-oxoglutarate 5-dioxygenase 1)
- Plod2 (procollagen lysine, 2-oxoglutarate 5-dioxygenase 2)
- Plod3 (procollagen-lysine, 2-oxoglutarate 5-dioxygenase 3)
- Por (cytochrome p450 oxidoreductase)
- Ptgs1 (prostaglandin-endoperoxide synthase 1)
- Ptgs2 (prostaglandin-endoperoxide synthase 2)
- Rad23a (RAD23 homolog A, nucleotide excision repair protein)
- Rad23b (RAD23 homolog B, nucleotide excision repair protein)
- Riox1 (ribosomal oxygenase 1)
- Riox2 (ribosomal oxygenase 2)
- Rpe65 (retinal pigment epithelium 65)
- Rsbn1 (rosbin, round spermatid basic protein 1)
- Tdo2 (tryptophan 2,3-dioxygenase)
- Tet1 (tet methylcytosine dioxygenase 1)
- Tet2 (tet methylcytosine dioxygenase 2)
- Tet3 (tet methylcytosine dioxygenase 3)
- Tmlhe (trimethyllysine hydroxylase, epsilon)
- Tyw5 (tRNA-yW synthesizing protein 5)
- Uty (ubiquitously transcribed tetratricopeptide repeat containing, Y-linked)
